Organism: Homo sapiens
Source: Enrichr library Rare Diseases GeneRIF Gene Lists
Set type: genes associated with a disease
Resource: https://www.ncbi.nlm.nih.gov/gene/about-generif

Genes (76):
- IQSEC1 (IQ motif and Sec7 domain ArfGEF 1)
- ALDH2 (aldehyde dehydrogenase 2 family member)
- SOD2 (superoxide dismutase 2)
- ACE (angiotensin I converting enzyme)
- IGF1R (insulin like growth factor 1 receptor)
- FZD4 (frizzled class receptor 4)
- NOS3 (nitric oxide synthase 3)
- TSPAN12 (tetraspanin 12)
- ITGB1 (integrin subunit beta 1)
- F2 (coagulation factor II, thrombin)
- AKT1 (AKT serine/threonine kinase 1)
- MET (MET proto-oncogene, receptor tyrosine kinase)
- FLT1 (fms related receptor tyrosine kinase 1)
- CFH (complement factor H)
- CYP2C8 (cytochrome P450 family 2 subfamily C member 8)
- GSTM1 (glutathione S-transferase mu 1)
- HIF1A (hypoxia inducible factor 1 subunit alpha)
- VEGFA (vascular endothelial growth factor A)
- EPAS1 (endothelial PAS domain protein 1)
- GSTT1 (glutathione S-transferase theta 1)
- AKAP12 (A-kinase anchoring protein 12)
- IGFBP3 (insulin like growth factor binding protein 3)
- NAA15 (N-alpha-acetyltransferase 15, NatA auxiliary subunit)
- ESR1 (estrogen receptor 1)
- ADAM15 (ADAM metallopeptidase domain 15)
- ANGPT1 (angiopoietin 1)
- ITGB3 (integrin subunit beta 3)
- TEAD4 (TEA domain transcription factor 4)
- MTHFR (methylenetetrahydrofolate reductase)
- F5 (coagulation factor V)
- TGFB1 (transforming growth factor beta 1)
- CSNK2A1 (casein kinase 2 alpha 1)
- SOD3 (superoxide dismutase 3)
- JAM3 (junctional adhesion molecule 3)
- BDNF (brain derived neurotrophic factor)
- LRP5 (LDL receptor related protein 5)
- CYBA (cytochrome b-245 alpha chain)
- HLA-DRB1 (major histocompatibility complex, class II, DR beta 1)
- TNF (tumor necrosis factor)
- SERPINF1 (serpin family F member 1)
- SOD1 (superoxide dismutase 1)
- GREM1 (gremlin 1, DAN family BMP antagonist)
- VASH1 (vasohibin 1)
- CCN1 (cellular communication network factor 1)
- NDP (norrin cystine knot growth factor NDP)
- CCL5 (C-C motif chemokine ligand 5)
- EDIL3 (EGF like and discoidin domains 3)
- HGF (hepatocyte growth factor)
- APLN (apelin)
- SOCS3 (suppressor of cytokine signaling 3)
- IL37 (interleukin 37)
- APLNR (apelin receptor)
- IL1B (interleukin 1 beta)
- HLA-B (major histocompatibility complex, class I, B)
- GSTP1 (glutathione S-transferase pi 1)
- TRAF2 (TNF receptor associated factor 2)
- HLA-A (major histocompatibility complex, class I, A)
- RBL1 (RB transcriptional corepressor like 1)
- IL1A (interleukin 1 alpha)
- HAMP (hepcidin antimicrobial peptide)
- FBLN2 (fibulin 2)
- ANGPT2 (angiopoietin 2)
- NAMPT (nicotinamide phosphoribosyltransferase)
- IGF1 (insulin like growth factor 1)
- CAST (calpastatin)
- IL10 (interleukin 10)
- PPARG (peroxisome proliferator activated receptor gamma)
- KDR (kinase insert domain receptor)
- PIK3CA (phosphatidylinositol-4,5-bisphosphate 3-kinase catalytic subunit alpha)
- PRL (prolactin)
- SUCNR1 (succinate receptor 1)
- CAT (catalase)
- SEMA3A (semaphorin 3A)
- PTX3 (pentraxin 3)
- CYP2C9 (cytochrome P450 family 2 subfamily C member 9)
- EPO (erythropoietin)

Gene set: Retinopathy of prematurity
